# muscle cancer

Organism: Homo sapiens
Source: Harmonizome dataset DISEASES Text-mining Gene-Disease Association Evidence Scores
Set type: disease
Association: gene-disease associations from automated text-mining of biomedical literature
Measurement: association by text-mining

A musculoskeletal system cancer that is located_in muscle. (Human Disease Ontology, DOID_4045)

Genes (662):
PAX3, MYOG, PAX7, MYOD1, MB, RHD, CALD1, TFE3, FOXO1, TP53, CD34, ASPSCR1, EWSR1, ENO2, MDM2, KIT, IGF2, FLI1, MYF5, TP63, MED12, PTCH1, MYF6, CD99, IGF1R,
FH, WT1, MLANA, GLI1, MTOR, MYCN, FOXO4, PDGFRA, PRUNE2, CDK4, AKT1, IGFBP6, FGFR4, SYP, PGR, NF1, HRAS, ALK, ARHGEF25, RDM1, HHAT, CDKN2A, SS18, PTPRC, TOP1,
DES, SMARCB1, ESR1, SMUG1, CD68, GFAP, ANO1, NCAM1, KCNIP4, HMGA2, F8, RB1, TSRM, B3GAT1, MET, FOXN4, ZNF250, FOXN2, CAPN6, FAM193B, PIDD1, MYEF2, ABCB1, AFP, ALKBH6,
ANKRD2, IGF1, PCNA, PDGFRB, CDKN1C, FN1, PRSS38, EIF4EBP1, TRIM63, DUX4L6, HBA1, HBA2, SMO, FOXR1, JAZF1, CLEC2A, PTEN, FLT1, ENO3, MITF, CKM, TNFSF10, CCNB3, FOXF1, ACTL6A,
MCRIP2, SMTN, CD163, PRCC, SUZ12, SHH, LATS1, SUFU, GOLPH3L, CCND1, LRFN3, SLC27A3, TIMM10, FOXD4L1, FOXD4L3, GLI2, CALB2, HEY1, DUX4L8, ALPP, HHIPL2, BAX, ANGPTL2, SSX1, TAGLN,
EML5, EIPR1, BCOR, FOXP2, MIB1, SIX1, ALPG, ALPL, SLMAP, EGFR, TEAD1, MSC, KPNA6, EZH2, ERBB2, PTER, INHA, ZBTB5, DICER1, RPRD1B, PIK3CA, MYOCD, KRAS, NRAS, YAP1,
TPM1, CASP3, CDKN1A, LACTB2, FUS, HGF, ETV1, JDP2, SRMS, ITM2A, HHIPL1, FOXN3, NCOA2, MDK, CD55, FOXJ3, RNF167, PSMC2, AARSD1, LYZ, PBXIP1, MKI67, FOXD4, IGHG4, IL17B,
STIM1, FGF11, ACTG2, ZSCAN4, OS9, BUB1B, CFL2, SLITRK4, OSTN, HES6, VEGFA, FOXL1, ABCC1, BIRC5, TTF1, PAX2, SMARCD2, DYRK1B, TANC1, XAGE2, EZR, MMP2, AURKA, FOS, FOXB1,
SUV39H1, CKMT1A, LBX1, PCSK1, CKMT2, NOTCH1, INSRR, APPL1, DNM2, ILK, SLC16A4, FHL2, CSF1, CKMT1B, SLC67A1, XAGE1B, HMOX2, SLC2A1, GPC5, AP2B1, ITGA7, XRN2, BCL2L1, SLC16A3, BMP8A,
HIF1A, NES, ASCL2, ESD, SLC7A10, DNAJA4, TTN, NUTM2B, HTRA2, TFEB, KRT5, SMARCA4, RPS6KB1, JAK1, CAPN15, FGF2, FOLR3, CASP9, DOK5, RPLP1, MSTN, SMARCAD1, SRC, NTSR2, FGF4,
SLC5A7, H3-7, PCP4, PLAAT1, LACTB, CASP8, H3-3A, H3-3B, JUN, TNF, TANC2, CDK8, MYL4, MGMT, FOXK2, ZNF675, IGFBP3, NAB2, PAX8, MAP2K4, CKB, CDH1, TFAP2B, SCYL1, TNFRSF10B,
ITGA2, IRS1, IHH, ULBP2, NGFR, DDX1, THY1, TAP1, EPHB4, SNAI3, ULK3, CD44, NUTM2A, ZHX2, MSH2, CDH15, NAP1L4, SSX3, SKP1, TPD52, BNIPL, NMRK2, KIF5C, FNDC5, OLFM1,
MAPK3, INSR, ENOX2, RORB, C1QBP, CAV3, PDPN, PTCH2, CTAG1A, FGF19, E4F1, MVP, PDGFB, CTNNB1, FOXP4, ALX3, IGFBP2, TMBIM4, SOX18, CTAG1B, ANGPTL4, KIF18A, LGALS4, ARID1A, CTSK,
EIF4E, KCTD12, CLEC18C, CASQ2, EPHA3, NAV2, PLAGL1, FOXD2, CNR1, CLEC18A, GADD45A, ATF1, ETF1, HHIP, GLI3, DHH, IL2, TNNT1, FOXN1, CCN3, SSX5, SMARCC2, TLE1, PYDC1, TNNT2,
NTRK3, NANOG, MFAP4, HNRNPD, GNRH1, NCOA1, CXCL12, GRIN3B, NUMBL, TGFB1, ANXA5, HMGA1, MYL6, CA2, SULT2B1, SLC16A1, YARS1, CDK2, MAP3K10, GPT, HSP90AA1, SRF, ACKR3, OBSCN, RPL19,
MYC, KRT8, NONO, PTGS2, RASSF1, ACTB, GREM1, MIR214, LCK, CXCR4, BNIP2, ELK3, SKIL, CDAN1, IRX1, RANGRF, ASCC3, MYL1, CCN2, AXL, FSCN3, POSTN, OSCAR, PAX5, SPOCK1,
PSMA4, BCL2, NGF, DIABLO, C19orf48P, EPHB3, IRS2, YY1, LIFR, FLII, DNM3, UTS2, PLAG1, YWHAE, TIE1, CHRNG, ITGA4, HES7, CCN1, EHD1, SOX10, ATCAY, NAT10, FGF13, FSCN2,
NEU1, MIR203A, MDM4, CAVIN2, NPW, PTPN11, SOS1, CHGA, FOXO6, MAGEA6, SMAD4, MLH1, TIMP2, ACTG1, PDGFC, E2F7, PRKCI, NFYB, CASP10, YEATS4, FGFR3, CRYM, TAT, JPH2, MYOM2,
TICAM2, ATM, ABRA, ADAM9, IGHG1, CCR4, SOX2, WNT2, STIM2, IRX3, CBX3, EIF4B, TACC1, ALPI, WNT6, TFEC, AR, NEB, LRP1B, HES5, SALL2, CLTB, CEMIP, NUP88, MAGED2,
CTDSP2, SAV1, FGF14, CCDC6, EFNB2, TCF3, CREB3L1, ECEL1, PAAF1, PIK3R3, RCC1, ZNF135, ACTN1, CLDN2, MYH11, FSCN1, TSC2, MIR222, NLGN4X, OGN, DAP, ARHGEF1, PHF1, TYROBP, STK3,
TK1, ART1, KCNA5, RAB23, NLGN1, ETV6, TSPAN10, ENDOG, GAN, MIRLET7E, EFNB3, ZNF569, ZNF763, ZNF629, ZNF501, BIN3, TSPAN7, CCKBR, AMT, MIR221, ZNF44, PLD1, MIRLET7D, EMG1, IVL,
FOXI1, PIWIL2, SLAMF6, MELTF, CCNC, BCL6B, TAB1, FAM3C, ERH, VAV2, STK26, RAC3, FOXF2, BHLHE41, FOXA3, CYP17A1, ADGRE5, SMARCC1, RAC1, XIAP, SLC5A8, EPHA2, DAPK1, BIRC2, EPHA5,
MOCS2, CERT1, PIAS2, AMHR2, NUP153, SPINT1, MYLK, MAGEA3, CCK, MST1R, AURKB, TH, DDX6, UCP3, PHLDA2, DCK, PRKCD, DNAH8, TERT, CTSB, ENO1, FOXJ2, ERCC5, AGO2, DEPTOR,
NR0B1, BSN, LYVE1, IGHV3-30, ELMO1, FADD, FAU, PRKG1, SMARCE1, HES3, ANKRD1, KAT2B, POU2F1, FNDC3A, MIR133B, BMP2, NMB, HDAC8, CDA, UPP1, BMF, MAX, ECM1, BSG, CHRND,
ESR2, TSN, TDP1, SHD, CXADR, NFATC2, CTNS, PARD6A, P4HTM, WRNIP1, PTHLH, TACC3, CLTC, PDYN, FRS2, COPS5, CA9, PRDX4, MIR19A, SPRY1, THBS2, DUSP6, REEP5, EFNA1, CPT1A,
ARHGEF12, SKP2, ARG1, ADAM12, NR5A1, PCCA, TP53INP1, CYCS, AHCY, MFGE8, KDR, TNNI3, MMP1, POPDC1, DDIT3, SFRP2, JUP, NOCT, DAXX, YBX1, GATA6, AMACR, SCAI, DCAF7, SMAD3,
ANG, TGFBR2, ODC1, GRM8, BIN1, IGFBP5, SPEN, FGFR1, MEF2C, STAT1, COL3A1, ACVR2B
